Organism: Homo sapiens
Source: Enrichr library Rummagene signatures
Set type: gene sets mined from supplementary tables of open-access papers
Resource: https://rummagene.com/

Labelled up (75):
- ADAMTS8 (ADAM metallopeptidase with thrombospondin type 1 motif 8)
- H3C13 (H3 clustered histone 13)
- CDV3 (CDV3 homolog)
- CEP83 (centrosomal protein 83)
- FEZF2 (FEZ family zinc finger 2)
- KCTD12 (potassium channel tetramerization domain containing 12)
- NKX2-3 (NK2 homeobox 3)
- F13A1 (coagulation factor XIII A chain)
- SEMA6C (semaphorin 6C)
- YWHAH (tyrosine 3-monooxygenase/tryptophan 5-monooxygenase activation protein eta)
- MEX3C (mex-3 RNA binding family member C)
- ARL8A (ARF like GTPase 8A)
- OSBPL1A (oxysterol binding protein like 1A)
- TCF4 (transcription factor 4)
- ELL (elongation factor for RNA polymerase II)
- EBF4 (EBF transcription factor 4)
- PTMS (parathymosin)
- ST8SIA1 (ST8 alpha-N-acetyl-neuraminide alpha-2,8-sialyltransferase 1)
- ZXDA (zinc finger X-linked duplicated A)
- PGAP1 (post-GPI attachment to proteins inositol deacylase 1)
- LCOR (ligand dependent nuclear receptor corepressor)
- ATP5MC3 (ATP synthase membrane subunit c locus 3)
- HECTD4 (HECT domain E3 ubiquitin protein ligase 4)
- H3C15 (H3 clustered histone 15)
- EPB41L4B (erythrocyte membrane protein band 4.1 like 4B)
- TSPAN9 (tetraspanin 9)
- KLHL33 (kelch like family member 33)
- POU3F4 (POU class 3 homeobox 4)
- PLD5 (phospholipase D family member 5)
- CKAP4 (cytoskeleton associated protein 4)
- MED13 (mediator complex subunit 13)
- NANOS1 (nanos C2HC-type zinc finger 1)
- DCLK1 (doublecortin like kinase 1)
- LRRC10B (leucine rich repeat containing 10B)
- CD93 (CD93 molecule)
- BDKRB2 (bradykinin receptor B2)
- BPTF (bromodomain PHD finger transcription factor)
- HDGFL1 (HDGF like 1)
- PROC (protein C, inactivator of coagulation factors Va and VIIIa)
- GNA11 (G protein subunit alpha 11)
- HES6 (hes family bHLH transcription factor 6)
- TRMT5 (tRNA methyltransferase 5)
- HDAC4 (histone deacetylase 4)
- RPLP1 (ribosomal protein lateral stalk subunit P1)
- EIF4G1 (eukaryotic translation initiation factor 4 gamma 1)
- KIAA1217 (KIAA1217)
- CD59 (CD59 molecule (CD59 blood group))
- GSG1L (GSG1 like)
- EGR3 (early growth response 3)
- RTN2 (reticulon 2)
- H3C14 (H3 clustered histone 14)
- TNPO2 (transportin 2)
- PRNP (prion protein (Kanno blood group))
- NLGN1 (neuroligin 1)
- SHF (Src homology 2 domain containing F)
- BHLHE22 (basic helix-loop-helix family member e22)
- PHLDA3 (pleckstrin homology like domain family A member 3)
- GOLPH3L (golgi phosphoprotein 3 like)
- TLCD1 (TLC domain containing 1)
- CHD3 (chromodomain helicase DNA binding protein 3)
- BMP8B (bone morphogenetic protein 8b)
- PANX2 (pannexin 2)
- DPP9 (dipeptidyl peptidase 9)
- BMP8A (bone morphogenetic protein 8a)
- CEBPA (CCAAT enhancer binding protein alpha)
- SHISA9 (shisa family member 9)
- BICDL1 (BICD family like cargo adaptor 1)
- ZFHX3 (zinc finger homeobox 3)
- ZXDB (zinc finger X-linked duplicated B)
- PPP4R1 (protein phosphatase 4 regulatory subunit 1)
- PGP (phosphoglycolate phosphatase)
- BTNL9 (butyrophilin like 9)
- PDS5A (PDS5 cohesin associated factor A)
- SLC32A1 (solute carrier family 32 member 1)
- PCYOX1 (prenylcysteine oxidase 1)

Gene set: PMC7672124-Table 1.XLSX-up Treat Vs Control-Unnamed 7
Study: PMC7672124
